Organism: Schizosaccharomyces pombe
Source: Gene Ontology annotations
Aspect: biological process
Evidence codes: IEA electronic annotation; IGI genetic interaction

Genes annotated directly (2):
- brr2 (U5 snRNP complex subunit Brr2): involved in, IGI with spp42 PMID:16133344; IEA
- spp42 (U5 snRNP complex subunit Spp42): involved in, IGI with brr2 PMID:16133344; IEA

Further genes annotated to more specific terms (7):
cdc28 cwf12 cwf16 cwf3 prp16 prp18 slu7

GO term: spliceosomal conformational changes to generate catalytic conformation
Structural rearrangements of the spliceosome complex, containing RNA to be spliced, to generate a catalytic conformation.
Identifier: GO:0000393
Parent terms: is a protein-RNA complex assembly; part of mRNA splicing, via spliceosome
Child terms with annotated genes: generation of catalytic spliceosome for first transesterification step (3); generation of catalytic spliceosome for second transesterification step (4); spliceosome conformational change to release U4 (or U4atac) and U1 (or U11) (1)
